# transcription initiation at RNA polymerase II promoter (GO:0006367)

Organism: Homo sapiens
Source: miEAA, GO Annotations indirect mature

microRNAs (806):
hsa-let-7a-3p, hsa-let-7a-5p, hsa-let-7b-5p, hsa-let-7c-5p, hsa-let-7d-5p, hsa-let-7e-5p, hsa-let-7f-5p, hsa-let-7g-5p, hsa-let-7i-5p, hsa-miR-1-3p, hsa-miR-100-3p, hsa-miR-101-3p, hsa-miR-103a-3p, hsa-miR-103b, hsa-miR-106a-3p, hsa-miR-106a-5p, hsa-miR-106b-5p, hsa-miR-107, hsa-miR-1178-5p, hsa-miR-1180-3p, hsa-miR-1206, hsa-miR-122-5p, hsa-miR-1224-3p, hsa-miR-1226-3p, hsa-miR-1226-5p,
hsa-miR-1229-3p, hsa-miR-1233-5p, hsa-miR-124-3p, hsa-miR-1245b-3p, hsa-miR-1247-3p, hsa-miR-1249-5p, hsa-miR-1252-3p, hsa-miR-1252-5p, hsa-miR-125a-5p, hsa-miR-125b-2-3p, hsa-miR-125b-5p, hsa-miR-1260a, hsa-miR-1260b, hsa-miR-1265, hsa-miR-1268a, hsa-miR-1273h-5p, hsa-miR-1277-5p, hsa-miR-1279, hsa-miR-128-1-5p, hsa-miR-128-3p, hsa-miR-1281, hsa-miR-1283, hsa-miR-1285-3p, hsa-miR-129-5p, hsa-miR-1294,
hsa-miR-1297, hsa-miR-1298-5p, hsa-miR-1301-3p, hsa-miR-1304-3p, hsa-miR-1304-5p, hsa-miR-1307-3p, hsa-miR-130a-3p, hsa-miR-130b-3p, hsa-miR-130b-5p, hsa-miR-132-3p, hsa-miR-1324, hsa-miR-134-3p, hsa-miR-1343-3p, hsa-miR-136-3p, hsa-miR-137-3p, hsa-miR-139-3p, hsa-miR-139-5p, hsa-miR-140-5p, hsa-miR-141-3p, hsa-miR-142-5p, hsa-miR-143-5p, hsa-miR-144-3p, hsa-miR-145-5p, hsa-miR-146a-3p, hsa-miR-1470,
hsa-miR-147a, hsa-miR-148b-3p, hsa-miR-149-3p, hsa-miR-149-5p, hsa-miR-150-5p, hsa-miR-155-5p, hsa-miR-1587, hsa-miR-15a-5p, hsa-miR-15b-3p, hsa-miR-15b-5p, hsa-miR-16-1-3p, hsa-miR-16-5p, hsa-miR-17-5p, hsa-miR-181a-5p, hsa-miR-181b-2-3p, hsa-miR-181b-3p, hsa-miR-1825, hsa-miR-1827, hsa-miR-183-3p, hsa-miR-185-5p, hsa-miR-186-3p, hsa-miR-186-5p, hsa-miR-188-3p, hsa-miR-188-5p, hsa-miR-190a-3p,
hsa-miR-191-5p, hsa-miR-1910-3p, hsa-miR-1914-3p, hsa-miR-192-5p, hsa-miR-193b-3p, hsa-miR-194-3p, hsa-miR-195-5p, hsa-miR-196a-3p, hsa-miR-196a-5p, hsa-miR-196b-5p, hsa-miR-197-3p, hsa-miR-1976, hsa-miR-198, hsa-miR-199a-3p, hsa-miR-199a-5p, hsa-miR-199b-3p, hsa-miR-199b-5p, hsa-miR-19a-3p, hsa-miR-19a-5p, hsa-miR-19b-1-5p, hsa-miR-19b-2-5p, hsa-miR-19b-3p, hsa-miR-200b-3p, hsa-miR-200c-3p, hsa-miR-200c-5p,
hsa-miR-202-3p, hsa-miR-203a-3p, hsa-miR-203a-5p, hsa-miR-203b-3p, hsa-miR-204-3p, hsa-miR-205-5p, hsa-miR-2052, hsa-miR-20a-5p, hsa-miR-20b-5p, hsa-miR-21-5p, hsa-miR-210-3p, hsa-miR-211-3p, hsa-miR-2110, hsa-miR-2114-5p, hsa-miR-212-3p, hsa-miR-214-3p, hsa-miR-214-5p, hsa-miR-215-5p, hsa-miR-216b-5p, hsa-miR-217-5p, hsa-miR-218-5p, hsa-miR-219a-1-3p, hsa-miR-219b-3p, hsa-miR-22-3p, hsa-miR-221-3p,
hsa-miR-222-3p, hsa-miR-222-5p, hsa-miR-224-3p, hsa-miR-23a-3p, hsa-miR-23a-5p, hsa-miR-23b-5p, hsa-miR-24-3p, hsa-miR-2467-3p, hsa-miR-25-3p, hsa-miR-2682-3p, hsa-miR-26a-1-3p, hsa-miR-26a-5p, hsa-miR-26b-5p, hsa-miR-27a-5p, hsa-miR-28-3p, hsa-miR-296-3p, hsa-miR-298, hsa-miR-29a-3p, hsa-miR-29b-3p, hsa-miR-29c-3p, hsa-miR-29c-5p, hsa-miR-301a-3p, hsa-miR-301b-3p, hsa-miR-302a-3p, hsa-miR-302a-5p,
hsa-miR-302b-3p, hsa-miR-302c-3p, hsa-miR-302d-3p, hsa-miR-302e, hsa-miR-302f, hsa-miR-3064-3p, hsa-miR-30a-5p, hsa-miR-30b-3p, hsa-miR-30b-5p, hsa-miR-30c-1-3p, hsa-miR-30c-2-3p, hsa-miR-30c-5p, hsa-miR-30d-5p, hsa-miR-30e-5p, hsa-miR-31-3p, hsa-miR-31-5p, hsa-miR-3116, hsa-miR-3123, hsa-miR-3124-3p, hsa-miR-3126-5p, hsa-miR-3127-3p, hsa-miR-3128, hsa-miR-3129-5p, hsa-miR-3130-5p, hsa-miR-3135a,
hsa-miR-3135b, hsa-miR-3140-5p, hsa-miR-3144-3p, hsa-miR-3148, hsa-miR-3150b-3p, hsa-miR-3151-5p, hsa-miR-3153, hsa-miR-3156-3p, hsa-miR-3156-5p, hsa-miR-3157-5p, hsa-miR-3160-3p, hsa-miR-3174, hsa-miR-3178, hsa-miR-3184-5p, hsa-miR-3187-5p, hsa-miR-3188, hsa-miR-3189-3p, hsa-miR-3190-3p, hsa-miR-3190-5p, hsa-miR-3199, hsa-miR-32-3p, hsa-miR-32-5p, hsa-miR-3202, hsa-miR-320a-3p, hsa-miR-320b,
hsa-miR-320e, hsa-miR-324-3p, hsa-miR-324-5p, hsa-miR-326, hsa-miR-328-3p, hsa-miR-329-3p, hsa-miR-331-3p, hsa-miR-335-5p, hsa-miR-340-3p, hsa-miR-340-5p, hsa-miR-342-3p, hsa-miR-34a-5p, hsa-miR-34b-3p, hsa-miR-34c-5p, hsa-miR-3609, hsa-miR-361-5p, hsa-miR-3612, hsa-miR-3613-3p, hsa-miR-3614-5p, hsa-miR-3616-5p, hsa-miR-3619-5p, hsa-miR-362-3p, hsa-miR-3620-3p, hsa-miR-3620-5p, hsa-miR-3622b-5p,
hsa-miR-363-3p, hsa-miR-3646, hsa-miR-3652, hsa-miR-3657, hsa-miR-365a-5p, hsa-miR-365b-5p, hsa-miR-3663-5p, hsa-miR-3664-5p, hsa-miR-3666, hsa-miR-367-3p, hsa-miR-3670, hsa-miR-3671, hsa-miR-3672, hsa-miR-3675-3p, hsa-miR-3688-3p, hsa-miR-3689a-3p, hsa-miR-3689b-3p, hsa-miR-3689c, hsa-miR-3689d, hsa-miR-3714, hsa-miR-371b-3p, hsa-miR-372-3p, hsa-miR-373-3p, hsa-miR-374b-5p, hsa-miR-375-3p,
hsa-miR-376a-3p, hsa-miR-376b-3p, hsa-miR-377-3p, hsa-miR-377-5p, hsa-miR-378a-5p, hsa-miR-383-3p, hsa-miR-383-5p, hsa-miR-3909, hsa-miR-3910, hsa-miR-3911, hsa-miR-3921, hsa-miR-3924, hsa-miR-3925-3p, hsa-miR-3925-5p, hsa-miR-3926, hsa-miR-3929, hsa-miR-3940-5p, hsa-miR-3941, hsa-miR-3943, hsa-miR-3945, hsa-miR-410-3p, hsa-miR-421, hsa-miR-423-3p, hsa-miR-423-5p, hsa-miR-424-5p,
hsa-miR-425-3p, hsa-miR-425-5p, hsa-miR-4252, hsa-miR-4253, hsa-miR-4257, hsa-miR-4270, hsa-miR-4271, hsa-miR-4272, hsa-miR-4279, hsa-miR-4282, hsa-miR-4284, hsa-miR-429, hsa-miR-4290, hsa-miR-4291, hsa-miR-4292, hsa-miR-4293, hsa-miR-4295, hsa-miR-4302, hsa-miR-4308, hsa-miR-4311, hsa-miR-4314, hsa-miR-4316, hsa-miR-4318, hsa-miR-4324, hsa-miR-4325,
hsa-miR-4420, hsa-miR-4422, hsa-miR-4423-5p, hsa-miR-4424, hsa-miR-4425, hsa-miR-4430, hsa-miR-4432, hsa-miR-4433b-3p, hsa-miR-4434, hsa-miR-4441, hsa-miR-4447, hsa-miR-4453, hsa-miR-4458, hsa-miR-4464, hsa-miR-4465, hsa-miR-4469, hsa-miR-4472, hsa-miR-4474-3p, hsa-miR-4478, hsa-miR-4482-5p, hsa-miR-4484, hsa-miR-4485-5p, hsa-miR-4486, hsa-miR-4487, hsa-miR-4492,
hsa-miR-4493, hsa-miR-4496, hsa-miR-4498, hsa-miR-449a, hsa-miR-449b-5p, hsa-miR-4500, hsa-miR-4501, hsa-miR-4505, hsa-miR-4507, hsa-miR-4508, hsa-miR-450b-3p, hsa-miR-4510, hsa-miR-4514, hsa-miR-4516, hsa-miR-451b, hsa-miR-4522, hsa-miR-4524a-3p, hsa-miR-4524b-3p, hsa-miR-4531, hsa-miR-4537, hsa-miR-4538, hsa-miR-4539, hsa-miR-454-3p, hsa-miR-455-3p, hsa-miR-4633-5p,
hsa-miR-4638-5p, hsa-miR-4640-5p, hsa-miR-4642, hsa-miR-4645-3p, hsa-miR-4645-5p, hsa-miR-4646-5p, hsa-miR-4649-3p, hsa-miR-4652-5p, hsa-miR-4653-5p, hsa-miR-4656, hsa-miR-4667-3p, hsa-miR-4668-5p, hsa-miR-4669, hsa-miR-4673, hsa-miR-4675, hsa-miR-4677-3p, hsa-miR-4678, hsa-miR-4680-3p, hsa-miR-4684-5p, hsa-miR-4685-5p, hsa-miR-4691-3p, hsa-miR-4691-5p, hsa-miR-4692, hsa-miR-4694-3p, hsa-miR-4694-5p,
hsa-miR-4695-3p, hsa-miR-4695-5p, hsa-miR-4696, hsa-miR-4698, hsa-miR-4709-5p, hsa-miR-4713-3p, hsa-miR-4715-3p, hsa-miR-4719, hsa-miR-4720-5p, hsa-miR-4722-3p, hsa-miR-4722-5p, hsa-miR-4724-5p, hsa-miR-4725-3p, hsa-miR-4726-5p, hsa-miR-4728-3p, hsa-miR-4728-5p, hsa-miR-4729, hsa-miR-4732-3p, hsa-miR-4733-3p, hsa-miR-4740-3p, hsa-miR-4741, hsa-miR-4742-3p, hsa-miR-4747-5p, hsa-miR-4748, hsa-miR-4753-3p,
hsa-miR-4755-3p, hsa-miR-4760-3p, hsa-miR-4760-5p, hsa-miR-4761-3p, hsa-miR-4762-5p, hsa-miR-4763-5p, hsa-miR-4766-5p, hsa-miR-4771, hsa-miR-4772-3p, hsa-miR-4773, hsa-miR-4775, hsa-miR-4777-5p, hsa-miR-4778-5p, hsa-miR-4780, hsa-miR-4784, hsa-miR-4786-3p, hsa-miR-4786-5p, hsa-miR-4789-3p, hsa-miR-4793-3p, hsa-miR-4793-5p, hsa-miR-4795-5p, hsa-miR-4796-3p, hsa-miR-4797-5p, hsa-miR-4799-3p, hsa-miR-4803,
hsa-miR-483-3p, hsa-miR-484, hsa-miR-485-3p, hsa-miR-485-5p, hsa-miR-487a-5p, hsa-miR-487b-5p, hsa-miR-488-3p, hsa-miR-490-5p, hsa-miR-491-5p, hsa-miR-494-3p, hsa-miR-495-5p, hsa-miR-497-5p, hsa-miR-498-5p, hsa-miR-499b-5p, hsa-miR-5000-5p, hsa-miR-5001-3p, hsa-miR-5001-5p, hsa-miR-5004-5p, hsa-miR-5008-5p, hsa-miR-500a-3p, hsa-miR-500a-5p, hsa-miR-5010-3p, hsa-miR-5011-5p, hsa-miR-503-5p, hsa-miR-504-3p,
hsa-miR-505-3p, hsa-miR-506-3p, hsa-miR-507, hsa-miR-508-5p, hsa-miR-5087, hsa-miR-5093, hsa-miR-510-3p, hsa-miR-512-3p, hsa-miR-513b-5p, hsa-miR-515-5p, hsa-miR-5189-3p, hsa-miR-5189-5p, hsa-miR-518d-5p, hsa-miR-518e-5p, hsa-miR-518f-5p, hsa-miR-5193, hsa-miR-5194, hsa-miR-5196-3p, hsa-miR-5196-5p, hsa-miR-5197-5p, hsa-miR-519a-5p, hsa-miR-519b-5p, hsa-miR-519c-5p, hsa-miR-519d-3p, hsa-miR-519d-5p,
hsa-miR-519e-5p, hsa-miR-520a-3p, hsa-miR-520b-3p, hsa-miR-520c-3p, hsa-miR-520c-5p, hsa-miR-520d-3p, hsa-miR-520e-3p, hsa-miR-522-3p, hsa-miR-522-5p, hsa-miR-523-5p, hsa-miR-526a-5p, hsa-miR-526b-3p, hsa-miR-532-5p, hsa-miR-545-5p, hsa-miR-548aa, hsa-miR-548ac, hsa-miR-548ae-3p, hsa-miR-548ah-3p, hsa-miR-548ah-5p, hsa-miR-548aj-3p, hsa-miR-548am-3p, hsa-miR-548an, hsa-miR-548ap-3p, hsa-miR-548aq-3p, hsa-miR-548as-3p,
hsa-miR-548at-3p, hsa-miR-548at-5p, hsa-miR-548au-3p, hsa-miR-548av-3p, hsa-miR-548av-5p, hsa-miR-548ay-3p, hsa-miR-548az-5p, hsa-miR-548bb-3p, hsa-miR-548c-3p, hsa-miR-548d-3p, hsa-miR-548e-5p, hsa-miR-548g-3p, hsa-miR-548h-3p, hsa-miR-548j-3p, hsa-miR-548k, hsa-miR-548n, hsa-miR-548s, hsa-miR-548t-3p, hsa-miR-548t-5p, hsa-miR-548v, hsa-miR-548x-3p, hsa-miR-548z, hsa-miR-550a-3p, hsa-miR-550b-3p, hsa-miR-552-3p,
hsa-miR-557, hsa-miR-5571-5p, hsa-miR-5579-3p, hsa-miR-5579-5p, hsa-miR-558, hsa-miR-5583-3p, hsa-miR-5584-5p, hsa-miR-5585-3p, hsa-miR-5588-5p, hsa-miR-5590-3p, hsa-miR-561-3p, hsa-miR-562, hsa-miR-5683, hsa-miR-5689, hsa-miR-5692a, hsa-miR-5693, hsa-miR-5694, hsa-miR-5695, hsa-miR-5696, hsa-miR-5697, hsa-miR-5698, hsa-miR-5702, hsa-miR-5703, hsa-miR-573, hsa-miR-577,
hsa-miR-5787, hsa-miR-579-3p, hsa-miR-585-5p, hsa-miR-586, hsa-miR-587, hsa-miR-590-5p, hsa-miR-596, hsa-miR-600, hsa-miR-603, hsa-miR-604, hsa-miR-607, hsa-miR-6076, hsa-miR-6077, hsa-miR-6079, hsa-miR-6083, hsa-miR-6086, hsa-miR-6089, hsa-miR-612, hsa-miR-6124, hsa-miR-6127, hsa-miR-6129, hsa-miR-6130, hsa-miR-6133, hsa-miR-6134, hsa-miR-615-3p,
hsa-miR-615-5p, hsa-miR-616-3p, hsa-miR-6165, hsa-miR-619-3p, hsa-miR-619-5p, hsa-miR-623, hsa-miR-638, hsa-miR-644a, hsa-miR-647, hsa-miR-6499-3p, hsa-miR-650, hsa-miR-6500-3p, hsa-miR-6501-3p, hsa-miR-6501-5p, hsa-miR-6506-5p, hsa-miR-6507-3p, hsa-miR-6508-3p, hsa-miR-6508-5p, hsa-miR-651-3p, hsa-miR-6511a-3p, hsa-miR-6511a-5p, hsa-miR-6511b-3p, hsa-miR-6512-3p, hsa-miR-6514-3p, hsa-miR-6515-3p,
hsa-miR-6516-5p, hsa-miR-658, hsa-miR-660-3p, hsa-miR-660-5p, hsa-miR-661, hsa-miR-664a-3p, hsa-miR-664b-3p, hsa-miR-665, hsa-miR-671-5p, hsa-miR-6715b-3p, hsa-miR-6716-5p, hsa-miR-6720-5p, hsa-miR-6727-3p, hsa-miR-6732-5p, hsa-miR-6733-5p, hsa-miR-6734-5p, hsa-miR-6736-3p, hsa-miR-6738-5p, hsa-miR-6739-3p, hsa-miR-6739-5p, hsa-miR-6741-3p, hsa-miR-6742-3p, hsa-miR-6742-5p, hsa-miR-6743-3p, hsa-miR-6746-5p,
hsa-miR-6747-3p, hsa-miR-6749-3p, hsa-miR-6752-3p, hsa-miR-6753-5p, hsa-miR-6754-5p, hsa-miR-6756-3p, hsa-miR-6758-5p, hsa-miR-676-5p, hsa-miR-6760-3p, hsa-miR-6760-5p, hsa-miR-6761-5p, hsa-miR-6762-3p, hsa-miR-6768-3p, hsa-miR-6771-3p, hsa-miR-6771-5p, hsa-miR-6777-5p, hsa-miR-6778-3p, hsa-miR-6779-5p, hsa-miR-6780a-3p, hsa-miR-6780a-5p, hsa-miR-6780b-3p, hsa-miR-6780b-5p, hsa-miR-6781-3p, hsa-miR-6783-3p, hsa-miR-6783-5p,
hsa-miR-6785-5p, hsa-miR-6787-3p, hsa-miR-6788-5p, hsa-miR-6791-3p, hsa-miR-6791-5p, hsa-miR-6792-3p, hsa-miR-6792-5p, hsa-miR-6796-5p, hsa-miR-6797-3p, hsa-miR-6797-5p, hsa-miR-6799-5p, hsa-miR-6800-5p, hsa-miR-6801-3p, hsa-miR-6807-5p, hsa-miR-6808-3p, hsa-miR-6808-5p, hsa-miR-6810-3p, hsa-miR-6811-3p, hsa-miR-6812-3p, hsa-miR-6814-5p, hsa-miR-6818-5p, hsa-miR-6819-3p, hsa-miR-6823-5p, hsa-miR-6827-3p, hsa-miR-6828-5p,
hsa-miR-6829-3p, hsa-miR-6829-5p, hsa-miR-6833-5p, hsa-miR-6834-5p, hsa-miR-6835-3p, hsa-miR-6835-5p, hsa-miR-6836-3p, hsa-miR-6837-5p, hsa-miR-6838-3p, hsa-miR-6838-5p, hsa-miR-6839-3p, hsa-miR-6840-3p, hsa-miR-6842-3p, hsa-miR-6843-3p, hsa-miR-6844, hsa-miR-6846-3p, hsa-miR-6847-3p, hsa-miR-6848-3p, hsa-miR-6849-3p, hsa-miR-6851-5p, hsa-miR-6852-3p, hsa-miR-6852-5p, hsa-miR-6853-3p, hsa-miR-6856-5p, hsa-miR-6859-3p,
hsa-miR-6860, hsa-miR-6861-3p, hsa-miR-6862-5p, hsa-miR-6864-3p, hsa-miR-6866-3p, hsa-miR-6867-5p, hsa-miR-6868-5p, hsa-miR-6871-5p, hsa-miR-6875-5p, hsa-miR-6877-3p, hsa-miR-6878-5p, hsa-miR-6880-5p, hsa-miR-6882-5p, hsa-miR-6883-5p, hsa-miR-6884-5p, hsa-miR-6889-5p, hsa-miR-6890-3p, hsa-miR-6893-5p, hsa-miR-6895-3p, hsa-miR-7-5p, hsa-miR-7106-5p, hsa-miR-7112-5p, hsa-miR-7113-5p, hsa-miR-7114-5p, hsa-miR-7154-3p,
hsa-miR-7158-3p, hsa-miR-7159-5p, hsa-miR-7160-5p, hsa-miR-7162-3p, hsa-miR-744-3p, hsa-miR-7515, hsa-miR-761, hsa-miR-762, hsa-miR-765, hsa-miR-766-3p, hsa-miR-766-5p, hsa-miR-767-5p, hsa-miR-769-3p, hsa-miR-769-5p, hsa-miR-7703, hsa-miR-7704, hsa-miR-7705, hsa-miR-7846-3p, hsa-miR-7847-3p, hsa-miR-7849-3p, hsa-miR-7851-3p, hsa-miR-7973, hsa-miR-7977, hsa-miR-8052, hsa-miR-8054,
hsa-miR-8055, hsa-miR-8057, hsa-miR-8060, hsa-miR-8061, hsa-miR-8063, hsa-miR-8064, hsa-miR-8065, hsa-miR-8067, hsa-miR-8080, hsa-miR-8081, hsa-miR-8485, hsa-miR-874-3p, hsa-miR-875-3p, hsa-miR-875-5p, hsa-miR-877-3p, hsa-miR-877-5p, hsa-miR-885-3p, hsa-miR-887-5p, hsa-miR-921, hsa-miR-922, hsa-miR-92a-1-5p, hsa-miR-92a-3p, hsa-miR-92b-3p, hsa-miR-93-5p, hsa-miR-936,
hsa-miR-939-3p, hsa-miR-940, hsa-miR-943, hsa-miR-9500, hsa-miR-96-3p, hsa-miR-98-5p
